Organism: Homo sapiens
Source: Probes & Drugs

Targets (5):
- DHFR (dihydrofolate reductase): biochemical pActivity 8.17; cellular pActivity 8.4
- FOLA: biochemical pActivity 8.19
- HT1: biochemical pActivity 6.16
- LMGT2: biochemical pActivity 6.27
- SLC2A1 (solute carrier family 2 member 1): biochemical pActivity 6.11

Compound: Antibacterial agent 27
